Set: TG(24:1(15Z)/20:4(5Z,8Z,11Z,14Z)/22:5(4Z,7Z,10Z,13Z,16Z))
Species: Homo sapiens
Database: Harmonizome dataset HMDB Metabolites of Enzymes
Link: http://www.hmdb.ca/metabolites/HMDB52229
Set type: metabolite
Association: protein-metabolite associations by manual literature curation
Measurement: association by literature curation

Genes (34):
CPT1B, APOC3, CEL, SLC27A1, PNPLA4, PLB1, DGAT1, LIPG, LIPE, MOGAT3, CES1, APOA4, PNLIPRP1, PNLIP, LIPF, MTTP, CPT1A, LIPC, LPL, CD36, CPT2, DGAT2, MOGAT1, APOB, MGLL,
LIPA, CETP, APOA5, MOGAT2, APOA1, PNPLA3, PNLIPRP2, APOE, P4HB
